Organism: Homo sapiens
Source: Enrichr library Azimuth 2023
Set type: marker genes of a cell type
Resource: https://azimuth.hubmapconsortium.org/

Genes (9):
- SCGB1A1 (secretoglobin family 1A member 1)
- KRT7 (keratin 7)
- C16orf89 (chromosome 16 open reading frame 89)
- KLK11 (kallikrein related peptidase 11)
- FOLR1 (folate receptor alpha)
- SFTA1P (surfactant associated 1, lncRNA)
- RNASE1 (ribonuclease A family member 1, pancreatic)
- PIGR (polymeric immunoglobulin receptor)
- SCGB3A2 (secretoglobin family 3A member 2)

Gene list: Lung V2 (HLCA)-ann Finest level-Transitional Club AT2
